GO term: trabecular meshwork development
Species: Bos taurus
Database: Gene Ontology annotations
Description: The progression of the trabecular meshwork over time, from its formation to the mature structure. The trabecular meshwork is a fenestrated endothelial-like tissue situated at the intersection of the cornea and the iris. The trabecular meshwork provides drainage for the aqueous humor.
Identifier: GO:0002930
Parent terms: is a tissue development; is a animal gross anatomical part developmental process; part of camera-type eye development
Aspect: biological process
Evidence codes: IEA electronic annotation

Genes annotated directly (2):
- CYP1B1 (cytochrome P450 family 1 subfamily B member 1): involved in, IEA
- FOXE3 (forkhead box E3): involved in, IEA
